# Congenital generalized lipodystrophy

Organism: Homo sapiens
Source: Human Phenotype Ontology gene annotations

Genes with this phenotype in their diseases (2):
- KCNJ6 (potassium inwardly rectifying channel subfamily J member 6): Keppen-Lubinsky syndrome (ORPHA:435628, obligate)
- POLR3A (RNA polymerase III subunit A): Wiedemann-Rautenstrauch syndrome (ORPHA:3455, very frequent)

Identifier: HP:0009059
Synonyms: Congenital generalised lipodystrophy
Parent terms: is a Lipodystrophy
